Organism: Mus musculus
Source: Alliance of Genome Resources curated wild-type expression
Aspect: anatomical structure

Genes expressed here (4):
- Dcn (decorin): (TS27, immunohistochemistry) PMID:24272803
- Col1a1 (collagen, type I, alpha 1): (TS25, RNA in situ) PMID:18816857; (TS28, western) PMID:18313657
- Col1a2 (collagen, type I, alpha 2): (TS28, western) PMID:18313657
- Col3a1 (collagen, type III, alpha 1): (TS25, RNA in situ) PMID:18816857

Structure: tricuspid valve leaflet
Identifier: EMAPA:18630
Parent terms: is a cardiac valve leaflet; part of tricuspid valve
